Gene list: PMC10363146-41598 2023 38681 MOESM1 ESM.pdf-514-ETS1 ETS1
Species: Homo sapiens
Database: Enrichr library Rummagene transcription factors
Study: PMC10363146
Set type: gene sets mined from supplementary tables of open-access papers
Resource: https://rummagene.com/

Genes (33):
CASK AIFM2 CEACAM1 PSG7 PSG8 LCLAT1 OR7A10 SSMEM1 PSG1 PSG9 ANKRD34A ODF4 MAOA NOP58 PTPN20 SPCS1 PSG6 OR7A17 GNG8 CEACAM5 IKZF5 IFNK PSG4 PLG ADAM18
CEACAM6 SEC23B CEACAM7 WDPCP TAF1B DEFB129 ZCCHC17 PSG3
